Tuberculosis
Homo sapiens, Enrichr library Rare Diseases GeneRIF Gene Lists

Set type: genes associated with a disease
Resource: https://www.ncbi.nlm.nih.gov/gene/about-generif

Genes (71):
- IL27 (interleukin 27)
- CTNNB1 (catenin beta 1)
- ADAMTS4 (ADAM metallopeptidase with thrombospondin type 1 motif 4)
- TERT (telomerase reverse transcriptase)
- ABCB1 (ATP binding cassette subfamily B member 1)
- MBL2 (mannose binding lectin 2)
- RPS3 (ribosomal protein S3)
- CSF2 (colony stimulating factor 2)
- VAC14 (VAC14 component of PIKFYVE complex)
- IL22 (interleukin 22)
- FOXP3 (forkhead box P3)
- IFNG (interferon gamma)
- MMP9 (matrix metallopeptidase 9)
- KLF2 (KLF transcription factor 2)
- CD53 (CD53 molecule)
- P2RX7 (purinergic receptor P2X 7)
- CD14 (CD14 molecule)
- TNF (tumor necrosis factor)
- ATG3 (autophagy related 3)
- IL17A (interleukin 17A)
- MIR499A (microRNA 499a)
- ADA (adenosine deaminase)
- VCAM1 (vascular cell adhesion molecule 1)
- CCL5 (C-C motif chemokine ligand 5)
- CAMP (cathelicidin antimicrobial peptide)
- CYP2C9 (cytochrome P450 family 2 subfamily C member 9)
- IRGM (immunity related GTPase M)
- MIR320A (microRNA 320a)
- MIR155 (microRNA 155)
- IL4 (interleukin 4)
- TOLLIP (toll interacting protein)
- SP110 (SP110 nuclear body protein)
- IL1B (interleukin 1 beta)
- NSMAF (neutral sphingomyelinase activation associated factor)
- PPARG (peroxisome proliferator activated receptor gamma)
- IL12RB1 (interleukin 12 receptor subunit beta 1)
- NAT2 (N-acetyltransferase 2)
- SLC2A3 (solute carrier family 2 member 3)
- TLR4 (toll like receptor 4)
- MIR22 (microRNA 22)
- AKT1 (AKT serine/threonine kinase 1)
- GRB2 (growth factor receptor bound protein 2)
- SPP1 (secreted phosphoprotein 1)
- SIGLEC1 (sialic acid binding Ig like lectin 1)
- GCLC (glutamate-cysteine ligase catalytic subunit)
- RNASE7 (ribonuclease A family member 7)
- VDR (vitamin D receptor)
- TLR2 (toll like receptor 2)
- FMO2 (flavin containing dimethylaniline monoxygenase 2)
- TLR9 (toll like receptor 9)
- IFNGR1 (interferon gamma receptor 1)
- UGT1A (UDP glucuronosyltransferase family 1 member A complex locus)
- VKORC1 (vitamin K epoxide reductase complex subunit 1)
- GBP5 (guanylate binding protein 5)
- UGT2B7 (UDP glucuronosyltransferase family 2 member B7)
- IL10 (interleukin 10)
- CLEC9A (C-type lectin domain containing 9A)
- CYP2F1 (cytochrome P450 family 2 subfamily F member 1)
- IL37 (interleukin 37)
- IL6 (interleukin 6)
- MIR769 (microRNA 769)
- GZMB (granzyme B)
- SLC39A8 (solute carrier family 39 member 8)
- CLIC1 (CLIC family member 1)
- SLC2A1 (solute carrier family 2 member 1)
- MAP3K7 (mitogen-activated protein kinase kinase kinase 7)
- MIR598 (microRNA 598)
- EGFR (epidermal growth factor receptor)
- IGF2R (insulin like growth factor 2 receptor)
- MIF (macrophage migration inhibitory factor)
- PTPN6 (protein tyrosine phosphatase non-receptor type 6)
